Organism: Homo sapiens
Source: miEAA, NPInter mature

microRNAs (4):
hsa-miR-4327, hsa-miR-1236-3p, hsa-miR-3154, hsa-miR-324-3p

microRNA set: ZBED1
